Organism: Homo sapiens
Source: DrugCentral

Targets (9):
- TUBB (tubulin beta class I): inhibitor; pKi 5.24; structural
- GLRA1 (glycine receptor alpha 1): pIC50 3.49; ion channel
- BRD4 (bromodomain containing 4): inhibitor; pKd 4.7; unclassified
- CYP3A4 (cytochrome P450 family 3 subfamily A member 4): pKi 4.19; enzyme
- ABCB1 (ATP binding cassette subfamily B member 1): pKd 3.801; transporter
- GLRA2 (glycine receptor alpha 2): pIC50 4.194; ion channel
- TUBB4B (tubulin beta 4B class IVb): pKi 5.24; structural
- PIM1 (Pim-1 proto-oncogene, serine/threonine kinase): pIC50 5.37; kinase
- ABCC1 (ATP binding cassette subfamily C member 1 (ABCC1 blood group)): transporter

Compound: colchicine
